MACROTHROMBOCYTOPENIA
Homo sapiens, Enrichr library ClinVar 2025

Set type: genes associated with a disease
Resource: https://www.ncbi.nlm.nih.gov/clinvar/

Genes (11):
- MYH9 (myosin heavy chain 9)
- GATA1 (GATA binding protein 1)
- ITGA2B (integrin subunit alpha 2b)
- ITGB3 (integrin subunit beta 3)
- GP9 (glycoprotein IX platelet)
- TUBB (tubulin beta class I)
- GP1BA (glycoprotein Ib platelet subunit alpha)
- ACTN1 (actinin alpha 1)
- TUBA8 (tubulin alpha 8)
- GP1BB (glycoprotein Ib platelet subunit beta)
- FLNA (filamin A)
